Disease: Pain, Migratory
Species: Homo sapiens
Database: DisGeNET, curated associations
UMLS: C0751407
Class: Sign or Symptom

Associated genes (49):
- ADM (adrenomedullin): score 0.30; CTD; 1 papers
- AKT1 (AKT serine/threonine kinase 1): score 0.30; CTD; 1 papers
- ALB (albumin): score 0.30; CTD; 1 papers
- AQP1 (aquaporin 1 (Colton blood group)): score 0.30; CTD; 1 papers
- AVP (arginine vasopressin): score 0.30; CTD; 2 papers
- BDKRB1 (bradykinin receptor B1): score 0.30; CTD; 1 papers
- BDKRB2 (bradykinin receptor B2): score 0.30; CTD; 1 papers
- CACNA2D1 (calcium voltage-gated channel auxiliary subunit alpha2delta 1): score 0.30; CTD; 1 papers
- CNR1 (cannabinoid receptor 1): score 0.30; CTD; 1 papers
- COMT (catechol-O-methyltransferase): score 0.30; CTD; 1 papers
- CRH (corticotropin releasing hormone): score 0.30; CTD; 1 papers
- CSF2 (colony stimulating factor 2): score 0.30; CTD; 1 papers
- CSF3 (colony stimulating factor 3): score 0.30; CTD; 3 papers
- DRD2 (dopamine receptor D2): score 0.30; CTD; 1 papers
- EDN1 (endothelin 1): score 0.30; CTD; 2 papers
- GCH1 (GTP cyclohydrolase 1): score 0.30; CTD; 1 papers
- GRIN1 (glutamate ionotropic receptor NMDA type subunit 1): score 0.30; CTD; 1 papers
- HCRT (hypocretin neuropeptide precursor): score 0.30; CTD; 1 papers
- HGF (hepatocyte growth factor): score 0.30; CTD; 1 papers
- NRG1 (neuregulin 1): score 0.30; CTD; 1 papers
- HOXD1 (homeobox D1): score 0.30; CTD; 1 papers
- HRH1 (histamine receptor H1): score 0.30; CTD; 2 papers
- HTR1A (5-hydroxytryptamine receptor 1A): score 0.30; CTD; 1 papers
- HTR7 (5-hydroxytryptamine receptor 7): score 0.30; CTD; 1 papers
- IFNA2 (interferon alpha 2): score 0.30; CTD; 1 papers
- IL1RN (interleukin 1 receptor antagonist): score 0.30; CTD; 1 papers
- IL2 (interleukin 2): score 0.30; CTD; 1 papers
- KNG1 (kininogen 1): score 0.30; CTD; 7 papers
- NPPA (natriuretic peptide A): score 0.30; CTD; 1 papers
- NPPB (natriuretic peptide B): score 0.30; CTD; 1 papers
- NPR1 (natriuretic peptide receptor 1): score 0.30; CTD; 1 papers
- NTSR1 (neurotensin receptor 1): score 0.30; CTD; 1 papers
- OPRK1 (opioid receptor kappa 1): score 0.30; CTD; 1 papers
- OXT (oxytocin/neurophysin I prepropeptide): score 0.30; CTD; 2 papers
- PDYN (prodynorphin): score 0.30; CTD; 2 papers
- PENK (proenkephalin): score 0.30; CTD; 1 papers
- PNOC (prepronociceptin): score 0.30; CTD; 1 papers
- POMC (proopiomelanocortin): score 0.30; CTD; 3 papers
- SLC9A1 (solute carrier family 9 member A1): score 0.30; CTD; 1 papers
- TAC1 (tachykinin precursor 1): score 0.30; CTD; 3 papers
- TNF (tumor necrosis factor): score 0.30; CTD; 2 papers
- TRH (thyrotropin releasing hormone): score 0.30; CTD; 1 papers
- VIP (vasoactive intestinal peptide): score 0.30; CTD; 1 papers
- TRPV1 (transient receptor potential cation channel subfamily V member 1): score 0.30; CTD; 4 papers
- TRPA1 (transient receptor potential cation channel subfamily A member 1): score 0.30; CTD; 1 papers
- HTR3B (5-hydroxytryptamine receptor 3B): score 0.30; CTD; 1 papers
- PROKR1 (prokineticin receptor 1): score 0.30; CTD; 1 papers
- PLCB1 (phospholipase C beta 1): score 0.30; CTD; 1 papers
- DISC1 (DISC1 scaffold protein): score 0.30; CTD; 1 papers
